RNF149
Homo sapiens, Enrichr library BioPlex 2017

Set type: proteins that physically interact with the named protein or belong to its complex
Resource: http://bioplex.hms.harvard.edu/

Genes (22):
- HLA-DRB1 (major histocompatibility complex, class II, DR beta 1)
- SLC20A1 (solute carrier family 20 member 1)
- TPCN2 (two pore segment channel 2)
- TSPAN17 (tetraspanin 17)
- LMAN2L (lectin, mannose binding 2 like)
- PCDHGB4 (protocadherin gamma subfamily B, 4)
- IL17RB (interleukin 17 receptor B)
- TNFRSF10B (TNF receptor superfamily member 10b)
- TSPAN3 (tetraspanin 3)
- CDC50A (cell division cycle 50 P4-ATPase accessory subunit A)
- TNFRSF10A (TNF receptor superfamily member 10a)
- LITAF (lipopolysaccharide induced TNF factor)
- MRAP2 (melanocortin 2 receptor accessory protein 2)
- HEPACAM2 (HEPACAM family member 2)
- ACVR1 (activin A receptor type 1)
- PCDHB7 (protocadherin beta 7)
- ARRDC3 (arrestin domain containing 3)
- BTNL8 (butyrophilin like 8)
- RUSF1 (RUS family member 1)
- MANSC1 (MANSC domain containing 1)
- TMEM231 (transmembrane protein 231)
- GINM1 (glycosylated integral membrane protein 1)
